optic nerve structural organization (GO:0021633)
Homo sapiens, miEAA, GO Annotations indirect mature

microRNAs (28):
hsa-miR-1207-5p, hsa-miR-1237-5p, hsa-miR-1321, hsa-miR-2277-5p, hsa-miR-3148, hsa-miR-3184-5p, hsa-miR-423-5p, hsa-miR-4270, hsa-miR-4441, hsa-miR-4488, hsa-miR-4649-5p, hsa-miR-4688, hsa-miR-4697-5p, hsa-miR-4739, hsa-miR-4756-5p, hsa-miR-4763-3p, hsa-miR-486-3p, hsa-miR-5090, hsa-miR-570-3p, hsa-miR-6721-5p, hsa-miR-6729-5p, hsa-miR-6743-5p, hsa-miR-6754-5p, hsa-miR-6775-5p, hsa-miR-6805-5p,
hsa-miR-7106-5p, hsa-miR-744-5p, hsa-miR-766-5p
